Organism: Homo sapiens
Source: Alliance of Genome Resources disease annotations
Evidence codes: IAGP association of genotype and phenotype

Associated genes (1):
- TMEM132E (transmembrane protein 132E): implicated, IAGP

Disease: autosomal recessive nonsyndromic deafness 99
An autosomal recessive nonsyndromic deafness characterized by prelingual, severe to profound sensorineural hearing loss without vestibular dysfunction that has material basis in homozygous or compound heterozygous mutation in the TMEM132E gene on chromosome 17q12.
Identifier: DOID:0111634
Synonyms: autosomal recessive deafness 99; DFNB99; HEARING LOSS, AUTOSOMAL RECESSIVE 99
Parent terms: is a autosomal recessive nonsyndromic deafness
